Organism: Homo sapiens
Source: Harmonizome dataset TISSUES Experimental Tissue Protein Expression Evidence Scores
Set type: tissue
Association: protein-tissue associations by integrating evidence from experimental studies
Measurement: association by data aggregation

Genes (10):
RPL37A TMSB4XP8 VIM RPS18 RPL41 UBC APOD S100A10 TMSB4X TPT1

Gene list: sympathetic nervous system
One of the two divisions of the vertebrate autonomic nervous system (the other being the parasympathetic nervous system). The sympathetic preganglionic neurons have their cell bodies in the thoracic and lumbar regions of the spinal cord, and connect to the paravertebral chain of sympathetic ganglia. Innervate heart and blood vessels, sweat glands, viscera, and the adrenal medulla. Most sympathetic neurons, but not all, use noradrenaline as a post-ganglionic neurotransmitter. (BRENDA Tissue and Enzyme Source Ontology, BTO_0001832)
